Disease: keratosis
Species: Rattus norvegicus
Database: Alliance of Genome Resources disease annotations
Description: A skin disease characterized_by growth of keratin on the skin or mucous membranes.
Identifier: DOID:161
Synonyms: Keratoderma Blennorrhagicum; Keratoma; Keratomas; Keratoses; Keratosis Blennorrhagica
Parent terms: is a skin disease
Child terms with annotated genes: erythrokeratodermia variabilis (9); acrokeratosis verruciformis (1); PLACK syndrome (1); ichthyosis (57); keratosis follicularis (5); palmoplantar keratosis (28); porokeratosis (5); seborrheic keratosis (2); cholesteatoma (22); actinic keratosis (4)
Evidence codes: IEA electronic annotation; IEP expression pattern

Associated genes (7):
- Cat (catalase): implicated via orthology, IEA based on CAT (Hsa)
- Ctsb (cathepsin B): implicated via orthology, IEA based on CTSB (Hsa)
- Gstm1 (glutathione S-transferase mu 1): implicated via orthology, IEA based on GSTM1 (Hsa)
- Gstm2 (glutathione S-transferase mu 2): implicated via orthology, IEA based on GSTM1 (Hsa)
- Krt14 (keratin 14): marker, IEP PMID:15809047
- Mpo (myeloperoxidase): implicated via orthology, IEA based on MPO (Hsa)
- Smarcad1 (SNF2 related chromatin remodeling ATPase with DExD box 1): implicated via orthology, IEA based on SMARCAD1 (Hsa)

Further genes annotated to more specific terms (122):
- Krt10 (keratin 10)
- Krt9 (keratin 9)
- Il1a (interleukin 1 alpha)
- Trpv3 (transient receptor potential cation channel, subfamily V, member 3)
- Gnpnat1 (glucosamine-phosphate N-acetyltransferase 1)
- Aldh3b2l1 (aldehyde dehydrogenase 3 family, member B2 like 1)
- Tgm1 (transglutaminase 1)
- Cast (calpastatin)
- Tnf (tumor necrosis factor)
- Krt6a (keratin 6A)
- Krt1 (keratin 1)
- LOC102553726 (keratin, type II cytoskeletal 6A-like)
- Slurp2 (secreted Ly6/Plaur domain containing 2)
- Lrp1 (LDL receptor related protein 1)
- Pnpla2 (patatin like domain 2, triacylglycerol lipase)
- Aloxe3 (arachidonate epidermal lipoxygenase 3)
- Slurp1 (secreted Ly6/Plaur domain containing 1)
- Mdm2 (MDM2 proto-oncogene)
- Aagab (alpha- and gamma-adaptin binding protein)
- Icam1 (intercellular adhesion molecule 1)
- Dsp (desmoplakin)
- Gjb2 (gap junction protein, beta 2)
- Flg (filaggrin)
- Hif1a (hypoxia inducible factor 1 subunit alpha)
- Klk5 (kallikrein related-peptidase 5)
- Fdps (farnesyl diphosphate synthase)
- Rhbdf2 (rhomboid 5 homolog 2)
- Acsl4 (acyl-CoA synthetase long-chain family member 4)
- Sdr9c7 (short chain dehydrogenase/reductase family 9C, member 7)
- Rela (RELA proto-oncogene, NF-kB subunit)
- Tlr4 (toll-like receptor 4)
- Igfbp3 (insulin-like growth factor binding protein 3)
- Gnpnat1-ps1 (glucosamine-phosphate N-acetyltransferase 1, pseudogene 1)
- Cdkn1a (cyclin-dependent kinase inhibitor 1A)
- Gba1 (glucosylceramidase beta 1)
- Tlr2 (toll-like receptor 2)
- Krt6c (keratin 6c)
- Elovl1 (ELOVL fatty acid elongase 1)
- Abca12 (ATP binding cassette subfamily A member 12)
- Ap1s1 (adaptor related protein complex 1 subunit sigma 1)
- Alox12b (arachidonate 12-lipoxygenase, 12R type)
- Lbr (lamin B receptor)
- Krt83 (keratin 83)
- Pnpla5 (patatin like domain 5, triacylglycerol lipase)
- Mmp2 (matrix metallopeptidase 2)
- Casp14 (caspase 14)
- Kank2 (KN motif and ankyrin repeat domains 2)
- Vegfa (vascular endothelial growth factor A)
- Cst6 (cystatin E/M)
- Atp2a2 (ATPase sarcoplasmic/endoplasmic reticulum Ca2+ transporting 2)
- Nipal4 (NIPA-like domain containing 4)
- Snap29 (synaptosome associated protein 29)
- Pmvk (phosphomevalonate kinase)
- Pigl (phosphatidylinositol glycan anchor biosynthesis, class L)
- Aldh3a2 (aldehyde dehydrogenase 3 family, member A2)
- Serpinb7 (serpin family B member 7)
- Pnpla3 (patatin like domain 3, 1-acylglycerol-3-phosphate O-acyltransferase)
- Aldh3a1 (aldehyde dehydrogenase 3 family, member A1)
- Il6 (interleukin 6)
- Stat4 (signal transducer and activator of transcription 4)
- Ercc2 (ERCC excision repair 2, TFIIH core complex helicase subunit)
- Knstrn (kinetochore-localized astrin/SPAG5 binding protein)
- Abhd5 (abhydrolase domain containing 5, lysophosphatidic acid acyltransferase)
- Ltv1 (LTV1 ribosome biogenesis factor)
- Nsdhl (NAD(P) dependent 3-beta-hydroxysteroid dehydrogenase NSDHL)
- Abhd4 (abhydrolase domain containing 4, N-acyl phospholipase B)
- Klk11 (kallikrein related-peptidase 11)
- Mvk (mevalonate kinase)
- Gjb3 (gap junction protein, beta 3)
- Il2 (interleukin 2)
- Tp53 (tumor protein p53)
- LOC120093742 (keratin, type II cytoskeletal 6A-like)
- Fgf2 (fibroblast growth factor 2)
- Aldh3b3 (aldehyde dehydrogenase 3 family, member B3)
- Oca2 (OCA2 melanosomal transmembrane protein)
- Il1b (interleukin 1 beta)
- Perp (p53 apoptosis effector related to PMP22)
- Trpm4 (transient receptor potential cation channel, subfamily M, member 4)
- Aqp5 (aquaporin 5)
- Cyp26a1 (cytochrome P450, family 26, subfamily a, polypeptide 1)
- Gjb4 (gap junction protein, beta 4)
- Foxp3 (forkhead box P3)
- Krt87 (keratin 87)
- Sult2b1 (sulfotransferase family 2B member 1)
- Acsl3 (acyl-CoA synthetase long-chain family member 3)
- Mmp1 (matrix metallopeptidase 1)
- Asprv1 (aspartic peptidase, retroviral-like 1)
- Gja1 (gap junction protein, alpha 1)
- Sts (steroid sulfatase)
- Orai1 (ORAI calcium release-activated calcium modulator 1)
- Cyp4f39 (cytochrome P450, family 4, subfamily f, polypeptide 39)
- Phgdh (phosphoglycerate dehydrogenase)
- Lipn (lipase, family member N)
- St14 (ST14 transmembrane serine protease matriptase)
- Wnt10a (Wnt family member 10A)
- Aldh3b2 (aldehyde dehydrogenase 3 family, member B2)
- Jup (junction plakoglobin)
- Prss8 (serine protease 8)
- Aldh3b1 (aldehyde dehydrogenase 3 family, member B1)
- Mmp9 (matrix metallopeptidase 9)
- Mbtps2 (membrane-bound transcription factor peptidase, site 2)
- Pnpla1 (patatin like domain 1, omega-hydroxyceramide transacylase)
- Krt16 (keratin 16)
- Cers3 (ceramide synthase 3)
- Ctsc (cathepsin C)
- Tuft1 (tuftelin 1)
- Piga (phosphatidylinositol glycan anchor biosynthesis, class A)
- Slc27a4 (solute carrier family 27 member 4)
- Slc17a9 (solute carrier family 17 member 9)
- Dsg1 (desmoglein 1)
- Kdsr (3-ketodihydrosphingosine reductase)
- Tgfb1 (transforming growth factor, beta 1)
- Krt2 (keratin 2)
- Ereg (epiregulin)
- Mvd (mevalonate diphosphate decarboxylase)
- Hgf (hepatocyte growth factor)
- Mmp1b (matrix metallopeptidase 1b (interstitial collagenase))
- Il1r1 (interleukin 1 receptor type 1)
- Pik3ca (phosphatidylinositol-4,5-bisphosphate 3-kinase, catalytic subunit alpha)
- Spink5 (serine peptidase inhibitor, Kazal type 5)
- Stim1 (stromal interaction molecule 1)
- Anxa1 (annexin A1)
